# Aphasia

Organism: Homo sapiens
Source: Enrichr library GeDiPNet 2023
Set type: genes associated with a disease
Resource: http://gedipnet.bicnirrh.res.in/

Genes (57):
GRIN2A, MT-CO1, MT-TH, MT-ND4, PSEN2, SORL1, CHMP2B, MT-TF, MT-ND5, DDX3X, MEF2C, MT-TW, NOTCH3, COX7B, PSEN1, MT-TS1, MT-TQ, PLEC, MT-TL1, L1CAM, ABCA7, VCP, AMER1, MT-CO3, ADAMTS2,
PLAT, ACTB, MT-ND1, HNRNPA2B1, C9orf72, APP, SLC16A2, FGFR1, TOMM40, MT-CO2, TREM2, CKAP2L, SMARCA2, TCF4, ATP1A2, ACTG1, GRN, ADA2, COL1A2, PRNP, COL1A1, EHMT1, MAPT, HCCS, TMEM106B,
HLA-DQB1, KRAS, MT-TS2, NDUFB11, ERLIN2, HNRNPA1, MT-ND6
